GO term: negative regulation of cell differentiation
Species: Danio rerio
Database: Gene Ontology annotations
Description: Any process that stops, prevents, or reduces the frequency, rate or extent of cell differentiation.
Identifier: GO:0045596
Synonyms: down regulation of cell differentiation; down-regulation of cell differentiation; downregulation of cell differentiation
Parent terms: is a regulation of cell differentiation; is a negative regulation of cellular process; is a negative regulation of developmental process
Regulates: negatively regulates cell differentiation
Child terms with annotated genes: negative regulation of cell fate commitment (9); negative regulation of epithelial to mesenchymal transition (3); negative regulation of cell development (25); negative regulation of epithelial cell differentiation (3); negative regulation of chondrocyte differentiation (1); negative regulation of myeloid cell differentiation (9); negative regulation of myoblast differentiation (1); negative regulation of neuron differentiation (6); negative regulation of osteoblast differentiation (2); maintenance of animal organ identity (1); negative regulation of pigment cell differentiation (1); negative regulation of muscle cell differentiation (1); negative regulation of hematopoietic progenitor cell differentiation (4); negative regulation of endodermal cell differentiation (6); negative regulation of cardiocyte differentiation (1); negative regulation of mesodermal cell differentiation (2); negative regulation of stem cell differentiation (3); negative regulation of vasculogenesis (1)
Aspect: biological process
Evidence codes: IEA electronic annotation; ISS sequence or structural similarity

Genes annotated directly (1):
- tent5c (terminal nucleotidyltransferase 5C): involved in, ISS

Genes annotated directly: involved in, IEA (11):
her4.4 nog3 her4.3 nog1 nog2 her2 lrrc14b her4.5 her15.2 her4.2 ovol1a

Further genes annotated to more specific terms (58):
asb11, bloc1s2, bmp7b, dcaf1, dip2ba, dlx1a, dlx2a, dpf2, epha4a, epha4b, extl3, fbxw7, fgf17, fgf8a, fgf8b, fgfr1a, foxl2b, gdf6a, gper1, gpr137ba, gpr65, her11, her8a, hoxc9a, irf2bp2b,
irf4a, irf7, klf2a, krit1, llgl2, loxl3a, loxl3b, med23, neurog1, nfkbiaa, notch1a, npas4l, prtga, qki2, qkia, rbpms2a, rest, rflnb, rgs2, riox1, rmp64, sdhaf2, shoc2, sirt2, slit3,
smyd5, spi1b, tmem178a, tmem182a, tmem53, tncb, vsx1, ythdf2
